GO term: phosphate-containing compound metabolic process
Species: Danio rerio
Database: Gene Ontology annotations
Description: The chemical reactions and pathways involving the phosphate group, the anion or salt of any phosphoric acid.
Identifier: GO:0006796
Synonyms: phosphate metabolism
Parent terms: is a metabolic process
Child terms with annotated genes: phosphorylation (22); dephosphorylation (48)
Aspect: biological process
Evidence codes: IBA biological aspect of ancestor; IEA electronic annotation; ISS sequence or structural similarity

Genes annotated directly (3):
- epm2a (EPM2A glucan phosphatase, laforin): involved in, IEA
- lhpp (phospholysine phosphohistidine inorganic pyrophosphate phosphatase): involved in, ISS
- ppa2 (inorganic pyrophosphatase 2): involved in, IEA; IBA

Further genes annotated to more specific terms (70):
- plppr4b (phospholipid phosphatase related 4b)
- tollip (toll interacting protein)
- plpp4 (phospholipid phosphatase 4)
- sacm1la (SAC1 like phosphatidylinositide phosphatase a)
- inpp5ka (inositol polyphosphate-5-phosphatase Ka)
- mtmr2 (myotubularin related protein 2)
- mtmr4 (myotubularin related protein 4)
- fig4a (FIG4 phosphoinositide 5-phosphatase a)
- pip4p1b (phosphatidylinositol-4,5-bisphosphate 4-phosphatase 1b)
- sik3 (SIK family kinase 3)
- plpp1b (phospholipid phosphatase 1b)
- dclk2a (doublecortin like kinase 2a)
- melk (maternal embryonic leucine zipper kinase)
- yes1 (YES proto-oncogene 1, Src family tyrosine kinase)
- inppl1a (inositol polyphosphate phosphatase like 1a)
- pip4p1a (phosphatidylinositol-4,5-bisphosphate 4-phosphatase 1a)
- kdrl (kinase insert domain receptor like)
- flt4 (fms related receptor tyrosine kinase 4)
- gnptab (N-acetylglucosamine-1-phosphate transferase subunits alpha and beta)
- pip4p2 (phosphatidylinositol-4,5-bisphosphate 4-phosphatase 2)
- inpp5b (inositol polyphosphate-5-phosphatase B)
- inpp5e (inositol polyphosphate-5-phosphatase E)
- inpp1 (inositol polyphosphate-1-phosphatase)
- bpnt1 (bisphosphate nucleotidase 1)
- inpp5jb (inositol polyphosphate-5-phosphatase Jb)
- inpp5kb (inositol polyphosphate-5-phosphatase Kb)
- inpp5ja (inositol polyphosphate-5-phosphatase Ja)
- mtmr1a (myotubularin related protein 1a)
- camk2a (calcium/calmodulin dependent protein kinase II alpha)
- plppr5a (phospholipid phosphatase related 5a)
- sgpp1a (sphingosine-1-phosphate phosphatase 1a)
- plppr3a (phospholipid phosphatase related 3a)
- bpnt2 (3'(2'), 5'-bisphosphate nucleotidase 2)
- ocrl (OCRL inositol polyphosphate-5-phosphatase)
- plpp6 (phospholipid phosphatase 6)
- fyna (FYN proto-oncogene, Src family tyrosine kinase a)
- plpp1a (phospholipid phosphatase 1a)
- pomk (protein O-mannose kinase)
- camk2g1 (calcium/calmodulin dependent protein kinase II gamma 1)
- inppl1b (inositol polyphosphate phosphatase-like 1b)
- synj1 (synaptojanin 1)
- plppr1 (phospholipid phosphatase related 1)
- mtmr8 (myotubularin related protein 8)
- galk2 (galactokinase 2)
- mtmr3 (myotubularin related protein 3)
- sacm1lb (SAC1 like phosphatidylinositide phosphatase b)
- dusp29 (dual specificity phosphatase 29)
- mtmr7b (myotubularin related protein 7b)
- ppm1e (protein phosphatase, Mg2+/Mn2+ dependent, 1E)
- sgpp1b (sphingosine-1-phosphate phosphatase 1b)
- pim2 (Pim-2 proto-oncogene, serine/threonine kinase)
- coq8aa (coenzyme Q8A, genome duplicate a)
- cdkl1 (cyclin dependent kinase like 1 (CDC2 related kinase))
- plppr2b (phospholipid phosphatase related 2b)
- acvr1l (activin A receptor, type 1 like)
- plppr4a (phospholipid phosphatase related 4a)
- ptena (phosphatase and tensin homolog A)
- glyctk (glycerate kinase)
- inpp5a (inositol polyphosphate-5-phosphatase A)
- jak1 (Janus kinase 1)
- nlk2 (nemo-like kinase, type 2)
- ppm1f (protein phosphatase, Mg2+/Mn2+ dependent, 1F)
- ptenb (phosphatase and tensin homolog B)
- inpp5d (inositol polyphosphate-5-phosphatase D)
- inpp5l (inositol polyphosphate-5-phosphatase L)
- plpp3 (phospholipid phosphatase 3)
- inpp5f (inositol polyphosphate-5-phosphatase F)
- plppr3b (phospholipid phosphatase related 3b)
- ikbkg (inhibitor of nuclear factor kappa B kinase regulatory subunit gamma)
- chek1 (checkpoint kinase 1)
